Cytomegalovirus DNA polymerase (CMV UL54)
Therapeutic Target Database, clinical trial target

Gene: CMV UL54
Synonyms: UL54; DNA polymerase of Human herpesvirus 5
Class: DNA polymerase type-B family
EC number: EC 2.7.7.7
Function: Replicates viral genomic DNA in the late phase of lytic infection, producing long concatemeric DNA. The replication complex is composed of six viral proteins: the DNA polymerase, processivity factor, primase, primase-associated factor, helicase, and ssDNA-binding protein.

Drugs by highest clinical status
Phase 1: Guanosine (inhibitor)
Investigative: Guanosine-5'-Monophosphate (inhibitor)
